COX16 (Homo sapiens): relations recorded in curated interaction databases

COX16 interacts with AIFM1 (BioGRID) [PMID 34079125]; ALDH3B2 (BioGRID) [PMID 26186194]; CDH23 (BioGRID) [PMID 33961781]; COA3 (IntAct) [PMID 23260140]; ERGIC3 (IntAct/BioGRID) [PMID 26186194, 28514442]; ESR1 (IntAct/BioGRID) [PMID 31527615]; FAM25A (BioGRID) [PMID 32296183]; FAM25C (IntAct/BioGRID) [PMID 32296183]; FAM25G (BioGRID) [PMID 32296183]; FAS (BioGRID) [PMID 26186194]; FCGR3B (IntAct/BioGRID) [PMID 26186194, 28514442]; GPR12 (BioGRID) [PMID 33961781]; KPTN (BioGRID) [PMID 26186194]; MT-CO2 (BioGRID) [PMID 29355485]; NYX (IntAct/BioGRID) [PMID 26186194, 28514442]; OPALIN (BioGRID) [PMID 33961781]; PDIA5 (BioGRID) [PMID 33961781]; S1PR1 (BioGRID) [PMID 33961781]; SCO1 (IntAct/BioGRID) [PMID 29568061]; SFXN1 (BioGRID) [PMID 34079125]; TNFRSF9 (BioGRID) [PMID 33961781]; UBE2O (BioGRID) [PMID 36273042].
COX16 is in a complex with CMC1 (CORUM) [PMID 23260140]; COA1 (CORUM) [PMID 23260140]; COA3 (CORUM) [PMID 23260140]; COX14 (CORUM) [PMID 23260140]; COX15 (CORUM) [PMID 23260140]; COX4I1 (CORUM) [PMID 23260140]; COX5A (CORUM) [PMID 23260140]; COX6C (CORUM) [PMID 23260140]; MT-CO1 (CORUM) [PMID 23260140]; MT-CO2 (CORUM) [PMID 23260140]; MT-CO3 (CORUM) [PMID 23260140]; SURF1 (CORUM) [PMID 23260140]; TIMM21 (CORUM) [PMID 23260140].